Organism: Schizosaccharomyces pombe
Source: Gene Ontology annotations
Aspect: cellular component
Evidence codes: IBA biological aspect of ancestor; IDA direct assay; IEA electronic annotation

Genes annotated directly (13):
- dss1: part of, IEA
- rpn10: part of, IDA PMID:21098295
- rpn11: part of, IDA PMID:21098295; IBA
- rpn12: part of, IDA PMID:21098295; IBA; IEA
- rpn1301: part of, IDA PMID:21098295; IBA
- rpn1302: part of, IDA PMID:21098295; IBA
- rpn3: part of, IDA PMID:21098295; IBA
- rpn501: part of, IDA PMID:21098295; IBA; IEA
- rpn502: part of, IDA PMID:21098295; IBA; IEA
- rpn6: part of, IDA PMID:21098295; IBA
- rpn7: part of, IDA PMID:21098295; IBA; IEA
- rpn8: part of, IDA PMID:21098295; IBA; IEA
- rpn9: part of, IDA PMID:21098295; IBA

GO term: proteasome regulatory particle, lid subcomplex
The subcomplex of the proteasome regulatory particle that forms the peripheral lid, which is added on top of the base subcomplex.
Identifier: GO:0008541
Parent terms: is a protein-containing complex; part of proteasome regulatory particle
